Organism: Danio rerio
Source: Gene Ontology annotations
Aspect: biological process
Evidence codes: IBA biological aspect of ancestor

Genes annotated directly: involved in, IBA (4):
shoc2, lrrc8ab, si:zfos-323e3.4, lrrc8c

GO term: cyclic-GMP-AMP transmembrane import across plasma membrane
The directed movement of cyclic-GMP-AMP from outside of a cell, across the plasma membrane and into the cytosol.
Identifier: GO:0140361
Parent terms: is a purine ribonucleotide transport; is a adenine nucleotide transport; is a cyclic nucleotide transport; is a import across plasma membrane; is a guanine nucleotide transmembrane transport
